Structure: skeletal muscle cell
Species: Danio rerio
Database: Alliance of Genome Resources curated wild-type expression
Identifier: ZFA:0009115
Synonyms: skeletal muscle fiber
Parent terms: is a striated muscle cell; part of skeletal muscle
Child terms with annotated genes: slow muscle cell (74); fast muscle cell (63)
Aspect: zebrafish anatomy

Genes expressed here (48):
- p2rx5 (purinergic receptor P2X, ligand-gated ion channel, 5): (Pharyngula:Prim-15, RNA in situ) PMID:17868657
- dpf3 (double PHD fingers 3): (Larval:Protruding-mouth, RNA in situ) PMID:18765789; (Pharyngula:Prim-25, RNA in situ) PMID:18765789
- gnrhr4 (gonadotropin releasing hormone receptor 4): (Adult, RT-PCR) PMID:21669817
- gnrhr3 (gonadotropin releasing hormone receptor 3): (Adult, RT-PCR) PMID:21669817
- itga7 (integrin subunit alpha 7): (Segmentation:14-19 somites, RNA in situ) PMID:18436206; (Pharyngula:Prim-5, RNA in situ) PMID:18436206
- scn1ba (sodium channel, voltage-gated, type I, beta a): (Pharyngula:Prim-5, RNA in situ) PMID:17623064; (Larval:Days 7-13, immunohistochemistry) PMID:17623064; 5 more
- cap2 (cyclase associated actin cytoskeleton regulatory protein 2): (Adult, immunohistochemistry) PMID:23022774
- dag1 (dystroglycan 1): (Larval:Days 7-13, immunohistochemistry) PMID:21296866; (Larval:Protruding-mouth, immunohistochemistry) PMID:19736328; 1 more
- myog (myogenin): (Pharyngula:Prim-5, RNA in situ) PMID:17123513; (Segmentation:20-25 somites, immunohistochemistry) PMID:30315160
- nexn (nexilin (F actin binding protein)): (Larval:Protruding-mouth, immunohistochemistry) PMID:19881492
- actc1b (actin alpha cardiac muscle 1b): (Segmentation:20-25 somites, RNA in situ) PMID:17537787
- tnnc2.2 (troponin C2, fast skeletal type, tandem duplicate 2): (Pharyngula:Prim-5, RNA in situ) PMID:17537787
- sh3gl1b (SH3-domain GRB2-like 1b): (Segmentation:14-19 somites, RNA in situ) PMID:18413315
- unc45b (unc-45 myosin chaperone B): (Larval:Protruding-mouth, immunohistochemistry) PMID:20440001; (Pharyngula:Prim-5, RNA in situ) PMID:18182494; 1 more
- syne3 (spectrin repeat containing, nuclear envelope family member 3): (Larval:Protruding-mouth, immunohistochemistry) PMID:21303928
- aspolin: (Adult, immunohistochemistry) PMID:20878432; (Adult, RT-PCR) PMID:20878432
- gnrh3 (gonadotropin-releasing hormone 3): (Adult, RT-PCR) PMID:21669817
- scn4ab (sodium channel, voltage-gated, type IV, alpha, b): (Adult, RT-PCR) PMID:16830092
- scn4aa (sodium channel, voltage-gated, type IV, alpha, a): (Adult, RT-PCR) PMID:16830092
- mb (myoglobin): (Adult, immunohistochemistry) PMID:19218513
- stac3 (SH3 and cysteine rich domain 3): (Pharyngula:Prim-5, RNA in situ) PMID:23736855
- mob4 (MOB family member 4, phocein): (Larval:Protruding-mouth, immunohistochemistry) PMID:35737712
- cct4 (chaperonin containing TCP1, subunit 4 (delta)): (Larval:Protruding-mouth, immunohistochemistry) PMID:29320728
- park7 (parkinson protein 7): (Adult, RT-PCR) PMID:17166173
- lamb2 (laminin subunit beta 2): (Pharyngula:Prim-5, RNA in situ) PMID:19736328
- sgcd (sarcoglycan, delta (dystrophin-associated glycoprotein)): (Adult, immunohistochemistry) PMID:15707578
- dmd (dystrophin): (Larval:Days 21-29, immunohistochemistry) PMID:20850317; (Segmentation:14-19 somites, RNA in situ) PMID:26083378; 6 more
- nppa (natriuretic peptide A): (Larval:Protruding-mouth, immunohistochemistry) PMID:16921028
- hsp90aa1.2 (heat shock protein 90 alpha family class A member 1, tandem duplicate 2): (Segmentation:5-9 somites, RNA in situ) PMID:18182494; (Pharyngula:Prim-5, RNA in situ) PMID:18182494
- mymk (myomaker, myoblast fusion factor): (Pharyngula:Prim-5, RNA in situ) PMID:30016436
- fxr1 (FMR1 autosomal homolog 1): (Adult, immunohistochemistry) PMID:15326209
- srfa (serum response factor a): (Adult, immunohistochemistry) PMID:18415940
- tpma (alpha-tropomyosin): (Pharyngula:Prim-5, RNA in situ) PMID:17537787
- rdh5 (retinol dehydrogenase 5 (11-cis/9-cis)): (Adult, RT-PCR) PMID:16938888
- chrna1 (cholinergic receptor nicotinic alpha 1 subunit): (Larval:Protruding-mouth, expression assay) PMID:25080583; (Hatching:Long-pec, expression assay) PMID:23451149; 6 more
- rdh12 (retinol dehydrogenase 12): (Adult, RT-PCR) PMID:16938888
- vtg7 (vitellogenin 7): (Adult, northern) PMID:15979250
- smyd1b (SET and MYND domain containing 1b): (Pharyngula:Prim-5, RNA in situ) PMID:24068325
- fbxo32 (F-box protein 32): (Larval:Protruding-mouth, immunohistochemistry) PMID:26840306
- mef2ca (myocyte enhancer factor 2ca): (Pharyngula:Prim-5, immunohistochemistry) PMID:17537787; (Hatching:Long-pec, RNA in situ) PMID:17537787
- desma (desmin a): (Hatching:Long-pec, RNA in situ) PMID:19800866
- rdh8a (retinol dehydrogenase 8a): (Adult, RT-PCR) PMID:16938888
- obscnb (obscurin, cytoskeletal calmodulin and titin-interacting RhoGEF b): (Larval:Protruding-mouth, immunohistochemistry) PMID:16779859; (Pharyngula:Prim-5, immunohistochemistry) PMID:16779859
- hsp90aa1.1 (heat shock protein 90 alpha family class A member 1, tandem duplicate 1): (Pharyngula:Prim-5, RNA in situ) PMID:24068325; (Pharyngula:Prim-5, RNA in situ) PMID:17537787; 2 more
- obscna (obscurin, cytoskeletal calmodulin and titin-interacting RhoGEF a): (Pharyngula:Prim-5, immunohistochemistry) PMID:16779859; (Larval:Protruding-mouth, immunohistochemistry) PMID:16779859
- gnrh2 (gonadotropin releasing hormone 2): (Adult, RT-PCR) PMID:21669817
- hspb1 (heat shock protein family B (small) member 1): (Adult, RT-PCR) PMID:16326146
- rtn4a (reticulon 4a): (Pharyngula:Prim-5, RNA in situ) PMID:19041397

Further genes annotated to more specific terms (94):
mir499a ano1b ppp2r3b fitm2 six1a six1b bag3 tpcn2 lbx2 ryr1b gja2 myo18b en2a xirp1 vgll2b ano1a en1a ryr1a myh7ba mylpfa tnnt3b rbm24a prox1a ccn1l1 cd151
gpx4b mstnb cdkn1ca sox6 myod1 myhz2 myl10 lamc1 smyd1a im:7152855 hhip ckma homer1b ryr3 mir3906 myhz1.3 flncb col6a1 myhc4 fhl1a xpo4 prdm1a fhl1b myhz1.1 tnnc1b
efemp2a alcama notum2 xirp2a myoz2b smyhc1 smyhc1l lama2 tpm2 flnca myo18ab alcamb p4ha3 nr5a2 mybpc3 chchd10 smpx jam3b pygma ptch2 mef2d tbx6 myf6 ppargc1a tnnt2c
xirp2b wfs1a si:ch211-142k18.1 ppdpfa tnnt3a ntmt1 srlb mylpfb pygmb cited4b acta1a tp73 hspb7 actn2b mir22b tnnt1 esrra atp1a2a mybpc1
